# Agenesis

Organism: Homo sapiens
Source: DisGeNET, all sources
Class: Congenital Abnormality

Score 0.1 to 0.3 (5):
GATA6 MSX1 PAX9 AXIN2 WNT10A

Score below 0.1, mostly text-mined (156):
EDA, PDX1, CFTR, BMP4, IRF6, RUNX2, FGF10, FGFR1, RPS19, CITED2, CHD7, GREM2, EDARADD, PTF1A, MAPK14, EYA1, FGF3, L1CAM, PAX1, TBX1, HNF1B, TGFA, WNT5A, WNT10B, PAX8,
TP63, HESX1, DIRAS3, MMP20, ACACA, ALPL, BMP2, BRCA1, CALML3, RUNX3, CD34, CDH1, CDKN1C, CEL, COL1A2, COL5A1, COL17A1, CSF3, CYP26A1, DLX3, DVL2, ESR1, MECOM, FGFR2, FOXC1,
FOXE3, FOXE1, FLT3LG, MTOR, FSHR, NR5A1, GATA4, GCK, GFI1, GLI2, GLI3, HOXD13, IFNG, IL10, ANOS1, KCNJ11, KCNN3, AFF3, LAMA3, LHX1, LRP6, MAB21L1, MMP1, MMP2, MMP9,
MMP13, MSX2, MUTYH, MYO6, OTX2, OXTR, PAFAH1B1, PBX1, SLC26A4, PEG3, PIGA, PITX2, RET, REV3L, RPE65, SIX1, SOX2, SOX10, SRP72, ZEB1, TFAP2B, TGFB1, TGFB3, TGIF1, TNF,
TTF1, UVRAG, WNT1, WNT7A, ZNF22, CXCR4, CSRP3, PDHX, TCL1A, FOXN1, OFD1, IKBKG, PHOX2B, MSC, ADAMTS2, CELSR1, KDM4A, BMS1, GDF11, CCNO, CTCF, EDAR, CKAP4, DKK1, CNOT1,
COTL1, NIPBL, TBX22, RMDN1, WNT4, FAM20A, CDCA8, RMDN3, CHDH, SYBU, NSUN5, LHX9, GJC2, SALL4, ALX4, GAS5, PROK2, SMOC1, KREMEN1, ANTXR1, RSPH1, TMEM67, KDF1, PROKR2, EVC2,
OTOP1, RMDN2, RFX6, MIR221, BHLHA9, PDA1

UMLS: C0000846
